microRNA set: Tmem167b
Species: Mus musculus
Database: miEAA, NPInter mature

microRNAs (7):
- mmu-miR-24-1-5p
- mmu-miR-383-5p
- mmu-miR-5124b
- mmu-miR-6361
- mmu-miR-6369
- mmu-miR-6410
- mmu-miR-6413
